Set: Dorsomedial nucleus of the hypothalamus
Species: Mus musculus (genes given as human orthologs)
Database: Harmonizome dataset Allen Brain Atlas Adult Mouse Brain Tissue Gene Expression Profiles
Set type: tissue
Association: gene-tissue associations by differential expression of gene across tissues
Measurement: gene expression by in situ hybridization

High expression (734):
CSN2, CCDC78, MINDY4, TMX1, OR56A3, SYCE1, C5, GALNS, MARVELD3, ODAD4, SLC12A4, RBL1, POLDIP3, TTLL8, SOX11, FOXB1, GTF3C2, ADRA2A, AK2, ATP8A1, ZMYM5, OR5AR1, ZNF519, RS1, ATOH1,
IL17F, ANKS6, MCFD2, ZP3, COL22A1, SWSAP1, ADAMTS1, MAP3K19, BAG2, CCL24, PNMA3, USP22, SLC35E4, LY96, GPR45, NR0B1, SMAD5, CUTC, NAPEPLD, FHL1, PRPSAP2, MRGPRE, NAA20, GART, HSPA13,
TRO, OS9, SETDB2, GPR50, PUSL1, MEMO1, RRM2B, PLAGL1, NLGN2, DYNC2H1, NR5A1, PRSS33, ASCL2, CDC7, ATG2B, ASB4, MESD, N4BP1, SETD5, GPLD1, TIMP1, KIF4A, DPH2, PMCH, GASK1A,
CTXN2, CPA4, LRRC72, PSMB4, SEMA4F, MAK, GPR171, BUB3, CCDC180, TRA2B, ZCCHC18, ESYT3, SPAG16, AMHR2, TSTD1, SULT2B1, RSPH3, TBPL2, SENP7, ZMYM4, AGRP, RPL31, SPTLC3, HCRT, AMY2B,
DUSP11, STARD3NL, RNASE2, NLRC4, SAMSN1, ZFR, USP29, MSRB2, GALR1, PFDN5, TSPAN12, IQCB1, GAL, PGRMC1, FEZF1, KDM5A, ZFYVE27, SPATA24, SARAF, RIPK2, ZMYM3, TENT5A, CLEC1B, EEF1G, GPR35,
PRMT1, C2orf68, SWI5, UCP1, QPCTL, NIPAL3, PXYLP1, IL27RA, ITIH3, RCN1, EFCAB9, AGXT2, ZDBF2, MS4A8, ORMDL3, BRCA1, GTF2H2, ADAM7, NKTR, FXYD6, PDIA6, GZMK, SLC37A1, PPP1R14C, APOA5,
SNAPC1, FSCN2, EHHADH, PACC1, FAM161A, ALG5, KCNE3, BSX, SYT5, CCNC, CISH, MOB3A, SEC61A2, BRWD1, RAB2A, DONSON, SSR1, EPCAM, DDX39A, SCRG1, PKP3, FRAT1, SLC49A4, HUWE1, GCK,
CD8B, KLHL10, PPM1N, FBXO10, MOV10, RABL2A, TAF9B, NENF, MBOAT7, PCSK1, MACROH2A1, MYCBPAP, KLKB1, KDELR2, SAMHD1, HINT2, STRC, LARS2, LEPR, FAM216A, OBI1, PDILT, ORMDL1, RMDN1, GUCD1,
DDX55, EIF4E3, AKAP8L, CCDC15, NTPCR, C1orf146, TMEM175, ASPM, C22orf23, GNAI2, CNFN, CDHR2, RAB9B, NFRKB, ADIPOQ, B4GALT4, PODXL2, MTX2, MTHFD2L, MARCHF7, ATE1, WSB1, GSTZ1, RPL10, ATP2C2,
GPC4, TMEM179, FAM20B, AGBL2, TMEM222, ATAD5, ZNF580, IL4R, CYP2J2, GFRA3, MAGEL2, PAM, ADAM29, AHCY, AAMP, CROCC, LIMK1, C11orf91, SLC1A4, SIGLECL1, RHBDD1, NKAIN2, ATIC, IFT27, ULK3,
RDH14, CAMSAP1, TYR, GPR101, NIPAL4, SLC16A3, MRPS34, UCN3, CNN2, TMEM67, SPEM2, RP1L1, ETS2, TRHR, DNAJC16, CDH2, REV3L, ANAPC4, SGCZ, ELP2, TTC12, ECEL1, HYOU1, HFM1, GARNL3,
RPL3L, ACIN1, ALKBH4, EBPL, RTL5, C10orf53, IST1, SURF4, OAF, TM2D3, LSAMP, IL10RB, KRTCAP2, RNF128, SDC2, RAB5C, LGALS8, N4BP2, PEG10, SLAMF1, TNRC6B, TTC4, PRMT2, TMEM106C, FBXL19,
GJD4, DNAH1, RPS24, PRRT4, SETDB1, DAPL1, CGREF1, TACR3, OVGP1, LCA5, RPS12, DCAF7, TMEM126A, DLK1, GTF2I, NGB, LOC728392, RAD51B, IAH1, DYNLRB1, GHRHR, KIFAP3, IKZF4, NOVA1, A1BG,
CYP21A2, UMPS, IFNLR1, CALCR, MAP1S, NSUN6, ADGRE5, DNAH7, DDOST, GATC, HPRT1, CHMP2A, ISL1, FGF3, RPN1, ILDR1, FZD9, HDC, MYD88, NNAT, ATG16L2, ANKRD2, RPL30, HPX, FTSJ3,
ATP13A4, FNDC9, B3GNT1, ARMCX1, PSME1, SRSF1, FAM227A, EMC6, GPALPP1, CD163, ABAT, ART5, ALDH1A3, INTS3, HAP1, ARHGAP27, PLA2G6, SLC13A5, CNR2, MARVELD1, SLC35F5, BBS9, TXNDC17, ZCWPW1, CYBB,
AVIL, SGPP1, BMP10, SLC17A9, CBLC, CDC14A, DAZAP2, SBSN, TEKT1, DNAH2, PRMT6, CRABP1, ZNF25, ERP29, LONRF3, LRRC36, CACNA2D1, MOSMO, KCTD10, EPB41L4B, FZD5, FKBP6, ZFP57, MTNAP1, GALNT2,
ADGRG1, DMTF1, EXOC3, TRIM45, ANKRD65, DPEP2, GPX3, RPS19, RPS25, DICER1, RPS27L, ECE2, GSX1, MAGEH1, HSD3B7, DOCK7, ESR1, CTH, ANAPC5, VIT, TNFRSF10A, PCSK1N, CUL7, PNLIP, CNGA4,
C18ORF21, CARTPT, PRSS50, CFAP77, LRIT2, SND1, CLCA2, YME1L1, LY6H, SLC39A9, SPINT2, MED21, SCN7A, LRRC46, EID2B, GET1, KIAA1328, IRF8, TCF3, COL6A6, STK33, POLR1D, PRKACB, ARL4A, GDPGP1,
STX3, TRMT2A, BLCAP, PARD6B, SELP, TMEM87B, FBXO17, DYTN, IGSF8, CCDC138, NOP58, ZFP64, XRN1, LYPD6, BANK1, KISS1, GABRQ, GRTP1, LRRC45, BAIAP3, SRSF2, TMX4, DLEC1, ANKMY2, ASL,
TLL2, MAPK1IP1L, HAND1, GLYR1, CMIP, GDPD2, LY9, IPO9, SLC7A1, TLR9, NOTCH4, SMARCA1, PLXNC1, DNAJC17, GATA5, IGSF1, C19orf38, RMDN2, ADORA3, DNAJC10, GNL3L, TBCK, BAHCC1, SLC5A3, ELF1,
AKR1B10, BEX1, ITGA10, NXPE2, KEAP1, PDXK, RNF135, AIDA, KANSL2, F8, RPS11, IDH1, ACADSB, CPSF7, GLP1R, TRIP6, MRGPRX2, FKBP15, CDX2, TMED10, TAC3, WDR6, SPEF1, POPDC1, CEP128,
TMPO, ACADVL, SOX2, RIC1, PCBD1, CHD1L, NUP205, IP6K2, CALCRL, F2RL2, NEU2, ZBTB5, RRP7A, NUP88, RNF121, VTI1B, GNB2, CST5, OXSR1, DNAJB9, VWA3A, PIGL, AMIGO3, BRD1, STK25,
MAPK15, CD99L2, TEDDM1, RING1, KLHL36, TEAD2, RD3, XIRP1, PCDHA11, UFSP1, AADAT, C5orf34, SLC44A2, AKR7A2, TGFBR1, RPS3, TFCP2, TMTC4, GRN, GRAP, PCYOX1, TMEM186, BCL3, ADCYAP1, NEMP2,
AASDHPPT, METTL22, CHID1, TOP3A, REST, TMEM176B, DCAF12, PLXNA3, TNFRSF19, SCG2, IGDCC3, TMED7, TGDS, ABHD8, OGFOD1, HTRA2, FAM53C, CRB1, PRKRIP1, ALDH4A1, WRNIP1, SART1, TP53RK, ALPK3, BIRC3,
NDUFAF8, C1orf74, UTP14C, SAMD14, DARS2, TRMU, PTBP1, OMP, EIF3M, ITGAM, RPS8, IL4, CRYBG2, SUPT6H, PGAP1, CHCHD1, TLR2, CPLANE1, ANKRD1, LYG2, RIMKLB, CST11, RIOK3, VSIR, AMIGO2,
KLK14, COQ8B, CNPY3, SORCS1, PICK1, NSG2, ERH, ASTN1, ARVCF, TCEA2, TMEM212, MEOX2, FOXJ1, FBXL13, CHAF1B, BCL2A1, PRR14L, PKP1, LANCL1, TMEM183A, PCBP4, FGGY, PWWP2B, CRTC3, DNAJC11,
OXT, NEURL3, CHSY1, ARTN, XBP1, CDH4, OR8H1, FBXW5, NPY2R, LFNG, ACOX1, MRNIP, CCDC82, RNF41, NYAP1, FAM76B, USP11, RERG, NTRK2, MINAR2, ZNF445, KCNG3, PLK4, CFAP58, CRELD2,
ARMC12, TEX22, PITPNM1, ZMIZ2, RCCD1, DPT, ERG, GLO1, SIRAL2, INHBE, AATF, AP3D1, SNAPC3, ADCK5, HOXD10, LANCL3, PLEKHM1, SP4, SERGEF, IDS, GANAB, POT1, CIMAP2, TP53, ABRACL,
ATXN7L3B, TM9SF4, LIN28B, PRKD3, VAT1, BLK, ZNF639, TOMM20, PCDHGC4, ASAH1, HSD11B1, ASB15, ASNSD1, SENP6, TMEM9, CYYR1, WDR27, GPR174, NUP210, CFAP44, BCAM, FGFR3, NPVF, SPCS2, SPMAP1,
BIRC2, EPO, SSH3, TMEM247, HSPA5, KCNQ1, DRC1, RBM5, GDPD3

Low expression (694):
GPHB5, UNC50, UBE2W, CHIT1, SLC25A53, PABPC1L, OR6K2, SKP2, KDM7A, TBXA2R, ZWILCH, GXYLT2, POLRMT, TKTL2, ANKMY1, LOC100129520, AADACL4, VWA3B, KCNK6, DPH1, IRAK1BP1, ANKRD12, CABCOCO1, SUCNR1, MS4A1,
DEPDC1B, SPRY3, HEPACAM2, CD40LG, UBE2G1, STK10, TTC36, EPHA2, GTSF1L, MZB1, AMTN, ANKRD53, ADGRF3, GPR160, KLHL6, ADRA1D, PKIB, TMEM106A, TUFT1, IFI16, PTCD3, NOX3, C1orf210, USF3, FCER1A,
DHX38, GPR63, AMDHD1, TGS1, AOC3, UBA1, C1QTNF5, C16orf46, LPIN3, PFN3, PRSS35, LRRC39, SLC51B, PKD1L3, AK7, IER5, SSUH2, CYP1A2, ABHD6, IL13, KLK8, RBAK, TPRKB, REPS2, JMJD4,
CCDC166, GPR155, TCF20, FURIN, AHDC1, GPR150, XYLB, ITGB4, PLPP6, TMEM230, CRLF1, COL5A1, PXMP4, TAS2R38, WDR62, MAGEA10, NEK6, SACK1A, EXOC2, OARD1, RAB33B, MOB3C, MRE11, FGD4, SGMS2,
PYROXD1, MYO5C, MLLT6, FGFBP3, BOLA1, ADARB1, SLC28A1, LGI2, ADAM11, MVP, ARAP3, MCU, FHDC1, CCDC102A, ZKSCAN3, RECQL, MKNK2, CKMT2, ZBTB35, LTB, RNF4, PPP3CC, HEATR3, OVOS2P, KLHL38,
SLC4A10, ROBO4, ASB11, MRPL55, EGLN3, MUC5B, FLT4, TTC9, ZNF174, RXFP4, GRXCR1, ITGA9, ESF1, SORT1, TTC9B, B4GALNT3, ST3GAL6, SCAMP2, PACRG, CYP2R1, USH2A, SLC36A3, FNDC4, NDUFAF4, SCN1B,
TAF1C, ANKLE1, GNAT3, NFATC4, SPPL2C, ZBTB45, RAB7A, RPF1, DDIT4, MYO6, KRT4, HOXD3, H2BC7, TPPP2, KCNG4, GATA6, HOXD12, BCAS2, ZAR1, VTI1A, KLHDC7A, PPIG, DPP7, DAZ2, ABO,
HOXD1, KHDC4, MINDY3, SPTY2D1, LRRC8B, ENTPD7, C15orf61, SSTR4, FBXL14, ATG4C, MROH6, KLRD1, LRRIQ3, GORAB, NAIF1, CBY2, IFT20, ADCK2, POLR3G, RTF2, TRIM60, MOB1B, TMTC2, SUN2, CPAP,
MAN1C1, AIFM1, PLS1, ARL14EP, DHDH, PTPRE, MTERF1, AFAP1, GCDH, MYBPHL, SMIM1, MAP3K13, CCNE1, WNK4, PLEKHO1, ZNF212, TAX1BP3, DNAI1, EIF5B, ZNF707, INIP, HS6ST1, FBXW7, COQ3, BRCC3,
FABP6, GPR157, NOBOX, UBQLN3, FCAMR, CACNB4, OCA2, CCDC93, TTC39B, ATF6, SMAD3, LSM14B, GPKOW, TRMT13, CDS1, TAS2R14, SNTB2, DDR2, KLHL27, FOXI2, SYTL1, G0S2, GINS3, TTC28, BAG5,
ACTG2, MYLK4, ZDHHC3, RGS7BP, DGKZ, MFAP4, EHD1, GCNT3, LAMC3, ARL4D, OPA3, PDE6C, PC, TMED5, THNSL1, KCTD17, MAP1LC3A, ACBD6, AMBN, MTMR2, NUDT22, ESCO2, UBE2D1, ELP4, RASEF,
AREL1, DDX28, EIF2AK3, PLEKHD1, THAP12, GAPDH, VGLL3, PTN, PPARGC1B, PLEKHG4, MRGPRX1, CTR9, GCM1, MRPL46, ASB10, ADCY9, SLC17A7, CPA2, UBALD2, TLK1, CFAP70, ICAM4, ANKRD33B, ERF, FUT2,
NUDT12, C8B, IL9R, OTOA, TRIM54, LRIG2, ALOXE3, FAM3B, TLCD3A, FAR2, ARC, RASGRP4, TMED6, RIN3, LCP2, ABCA5, HMGCL, SYNJ2, PHF21B, MYOC, NR6A1, PGP, THEM6, ADORA1, RANBP17,
MFRP, ZNF804A, ATP2B2, GAPDHS, KCNC3, APOB, EIF2A, EHBP1, PROS1, CAPN1, TSPO, LRBA, PALS2, ABCD2, LZTS2, ENTR1, TMEM42, RTN4RL2, KDM5C, NPHP4, TRAF2, TMC2, GPR152, LRG1, ARB2A,
GRM4, GLCCI1, MYBL2, BAX, ATF7IP2, SEH1L, CACNG3, TTLL11, COPS9, ZNF469, BRSK2, YIPF1, CERK, KCTD18, BTBD10, PIN1, MBLAC2, TFIP11, DCP2, POFUT1, SGCG, GPD1, PNPT1, ST8SIA5, PEX10,
NCAPD2, SLC37A4, TAF5L, SEC14L4, APOBEC4, CLGN, TRADD, KRT35, TLR5, SLC25A3, PYGO2, CORO1B, JAKMIP2, TMEM170A, PSD4, CHCT1, E2F4, STAR, TCAP, KRT32, FDXACB1, ERICH1, KLHL28, NOL8, DIAPH1,
NDUFV1, TIGAR, APOL2, SMCR8, IMPA1, PTCHD3, ADAP1, PCCB, FLNC, CKM, GPBAR1, NPR3, FCRL1, GGH, MAP1A, CCDC14, EID2, PRR32, CEP76, VSIG10, TP53INP2, TC2N, SRARP, C17orf67, KRTAP15-1,
FAM78A, KLC3, LRRC56, FBXW9, NMUR1, POLR1E, IRAK4, MYOF, PRSS58, SF3B5, ACTA1, ACSM5, SPDL1, F2RL3, PRKCZ, HOATZ, ARL6IP6, RHOU, KHDRBS3, CIPC, POP5, PGBD5, DLG3, SLC16A7, PHOSPHO1,
SLC5A6, SERPINB4, NPM2, ACVR1, MKKS, CCDC169-SOHLH2, MMP24, ORAI2, WDFY2, SYNGR4, INPP5J, TMPRSS12, TK1, LYPLA2, SLC26A9, FZD1, ZFP62, DPF3, ASXL1, MYF5, PURB, ZNF778, PRR16, TSFM, PAIP1,
EPOP, TMC5, ANXA6, SNIP1, HPGDS, GNAL, PRKAG3, RASA3, LCN10, INSYN1, DLGAP3, EPN3, TAS1R2, PEDS1, CNIH4, CCDC33, PRAM1, PRRT3, ICA1, MGME1, CERCAM, LYSMD1, SS18L2, PAQR3, C11orf87,
ADAM23, TRNAU1AP, PATJ, HAL, CPN2, LIPN, FBXL9P, S1PR4, EIF1AX, ATP2A2, OTUD7B, GPAT2, REN, CAVIN3, RHOBTB1, AGAP3, USP31, KIF9, SLC25A46, STARD3, IFT122, KIF20A, FMR1, PDCD10, LCP1,
CCDC174, RASSF5, RAPGEF2, JAK1, CDK6, LPCAT4, CXXC5, CCR1, MBD1, BCL2L15, FGF18, SLC13A4, ABLIM1, CCDC70, ATP6V0D2, KCNA1, PGPEP1, SLC25A31, KCNA6, GDNF, EPHX4, LRRTM3, LATS1, MED24, ITPKA,
SYCN, TNS4, CAMP, DIO3, HEXIM1, ACTR6, TTLL4, SFMBT2, DMP1, PHACTR3, TPX2, MED26, MRPL53, CHD9, MED23, ASPRV1, HOXB5, MICU1, SEC14L3, PRRG2, ZBTB42, PIGO, HOXA9, WDR36, ASIC4,
STX8, RAPGEF5, TREML2, DMAC1, RASGEF1B, ZNF770, RNF220, SNX17, CRIPT, EMILIN3, UGGT1, DPY19L1, EVC2, PCF11, CDC42BPA, ELOVL1, SCUBE3, NEFL, TPD52L3, TMEM177, GPATCH1, KRT222, ZNF316, B2M, EQTN,
IL17A, RIMKLA, SHPK, YBX3, DTX4, RAB11B, RADX, P3H2, MAS1, CBLB, SMARCD1, NUDT5, LSR, RAB19, DNAJC28, TRNP1, CCDC134, ADGRG2, ASAP2, TCEAL5, CABP7, ADGRG3, SARM1, PEAR1, ZFP37,
TAS2R4, SYNDIG1L, RAP1GDS1, IFT70B, DEXI, WDR89, PEX5L, METTL24, UPP1, TBL1XR1, NRIP3, NDUFAB1, GPR18, MOV10L1, MGST3, C2CD4C, ALG1, CCDC85B, ATP4B, RUNX1T1, NSUN5, TWF1, PGS1, MLXIP, SNF8,
COQ5, TMEM52B, FBXO31, GHITM, POU2F3, SCIN, SPAG9, SLC25A5, DDA1, MYO1D, S100A3, ARFIP1, ZYX, LOC101928991, NLRP4, NHP2, HECTD1, NPAT, RNF157, PLXND1, ECM1, DIPK1A, SPATA25, ECRG4, PLCH1,
CPLX1, LOC101928220, CCDC87, GSTK1, BRAP, ATXN7L3, NKPD1, PARD6A, SLC30A3, PDLIM4, ABCC1, CTSW, TXNDC8, LZTS1, TPCN1, RFT1, ANGPTL6, KLHDC1, TMEM151A
